TG(22:4(7Z,10Z,13Z,16Z)/22:1(13Z)/20:4(8Z,11Z,14Z,17Z))
Homo sapiens, Harmonizome dataset HMDB Metabolites of Enzymes

Link: http://www.hmdb.ca/metabolites/HMDB54761
Set type: metabolite
Association: protein-metabolite associations by manual literature curation
Measurement: association by literature curation

Genes (34):
- APOA1 (apolipoprotein A1)
- APOA4 (apolipoprotein A4)
- APOA5 (apolipoprotein A5)
- APOB (apolipoprotein B)
- APOC3 (apolipoprotein C3)
- APOE (apolipoprotein E)
- CD36 (CD36 molecule (CD36 blood group))
- CEL (carboxyl ester lipase)
- CES1 (carboxylesterase 1)
- CETP (cholesteryl ester transfer protein)
- CPT1A (carnitine palmitoyltransferase 1A)
- CPT1B (carnitine palmitoyltransferase 1B)
- CPT2 (carnitine palmitoyltransferase 2)
- DGAT1 (diacylglycerol O-acyltransferase 1)
- DGAT2 (diacylglycerol O-acyltransferase 2)
- LIPA (lipase A, lysosomal acid type)
- LIPC (lipase C, hepatic type)
- LIPE (lipase E, hormone sensitive type)
- LIPF (lipase F, gastric type)
- LIPG (lipase G, endothelial type)
- LPL (lipoprotein lipase)
- MGLL (monoglyceride lipase)
- MOGAT1 (monoacylglycerol O-acyltransferase 1)
- MOGAT2 (monoacylglycerol O-acyltransferase 2)
- MOGAT3 (monoacylglycerol O-acyltransferase 3)
- MTTP (microsomal triglyceride transfer protein)
- P4HB (prolyl 4-hydroxylase subunit beta)
- PLB1 (phospholipase B1)
- PNLIP (pancreatic lipase)
- PNLIPRP1 (pancreatic lipase related protein 1)
- PNLIPRP2 (pancreatic lipase related protein 2 (gene/pseudogene))
- PNPLA3 (patatin like domain 3, 1-acylglycerol-3-phosphate O-acyltransferase)
- PNPLA4 (patatin like domain 4, phospholipase and triacylglycerol lipase)
- SLC27A1 (solute carrier family 27 member 1)
